# TALAZOPARIB

Organism: Homo sapiens
Source: DGIdb

Targets (25):
- ARID1A (AT-rich interaction domain 1A): JAX-CKB
- ATM (ATM serine/threonine kinase): ClearityFoundationBiomarkers, JAX-CKB
- ATR (ATR checkpoint kinase): ClearityFoundationBiomarkers, JAX-CKB
- ATRX (ATRX chromatin remodeler): CIViC
- BRAF (B-Raf proto-oncogene, serine/threonine kinase): JAX-CKB
- BRCA1 (BRCA1 DNA repair associated): CIViC, ClearityFoundationBiomarkers, OncoKB, PharmGKB
- BRCA2 (BRCA2 DNA repair associated): CIViC, ClearityFoundationBiomarkers, OncoKB, PharmGKB
- CDK12 (cyclin dependent kinase 12): JAX-CKB
- DNMT3A (DNA methyltransferase 3 alpha): JAX-CKB
- EGFR (epidermal growth factor receptor): CIViC
- ERBB2 (erb-b2 receptor tyrosine kinase 2): FDA, PharmGKB
- FLT3 (fms related receptor tyrosine kinase 3): JAX-CKB
- IDH1 (isocitrate dehydrogenase (NADP(+)) 1): JAX-CKB
- IDH2 (isocitrate dehydrogenase (NADP(+)) 2): JAX-CKB
- MLH1 (mutL homolog 1): JAX-CKB
- MYCN (MYCN proto-oncogene, bHLH transcription factor): CIViC
- NRAS (NRAS proto-oncogene, GTPase): JAX-CKB
- PALB2 (partner and localizer of BRCA2): CIViC
- PARP1 (poly(ADP-ribose) polymerase 1): inhibitor; ChEMBL, ClearityFoundationClinicalTrial, GuideToPharmacology, TTD
- PARP2 (poly(ADP-ribose) polymerase 2): inhibitor; ChEMBL, ClearityFoundationClinicalTrial, GuideToPharmacology
- PSMD4 (proteasome 26S subunit ubiquitin receptor, non-ATPase 4): CIViC
- PTEN (phosphatase and tensin homolog): JAX-CKB
- SLFN11 (schlafen family member 11): CIViC
- STK11 (serine/threonine kinase 11): JAX-CKB
- TET2 (tet methylcytosine dioxygenase 2): JAX-CKB
